# monopolar spindle during meiosis I

Organism: Schizosaccharomyces pombe
Source: PomBase single-locus phenotype annotations

A physical cellular phenotype in which the spindle forms with microtubules emanating from only one pole during the first meiotic nuclear division.

Genes whose perturbation gives this phenotype (2):
- bqt1 (bouquet formation protein Bqt1): bqt1delta (deletion, microscopy) PMID:27889481
- bqt2 (bouquet formation protein Bqt2): bqt2delta (deletion, microscopy) PMID:24954111

Identifier: FYPO:0006363
Synonyms: fan-shaped spindle during meiosis I; monopolar spindle during first meiotic nuclear division
Parent terms: is a abnormal spindle morphology during meiosis I
